gmeb-1 (SAND domain-containing protein)
Caenorhabditis elegans, TransmiR v3, ChIP-seq

Level 1: binding at a predicted promoter (45):
cel-mir-1819, cel-mir-1824, cel-mir-1828, cel-mir-1830, cel-mir-1832a, cel-mir-2, cel-mir-2207, cel-mir-2212, cel-mir-2216, cel-mir-2221, cel-mir-229, cel-mir-230, cel-mir-243, cel-mir-246, cel-mir-249, cel-mir-269, cel-mir-35, cel-mir-354, cel-mir-356a, cel-mir-36, cel-mir-37, cel-mir-38, cel-mir-39, cel-mir-40, cel-mir-41,
cel-mir-4929, cel-mir-4938, cel-mir-52, cel-mir-5549, cel-mir-5595, cel-mir-60, cel-mir-64, cel-mir-65, cel-mir-66, cel-mir-71, cel-mir-72, cel-mir-73, cel-mir-74, cel-mir-800, cel-mir-8205, cel-mir-8206, cel-mir-8211, cel-mir-8212, cel-mir-86, cel-mir-87

Level 2: binding at a promoter supported by high-throughput data (5):
- cel-let-7
- cel-mir-2213
- cel-mir-54
- cel-mir-55
- cel-mir-56
